Organism: Danio rerio
Source: FishEnrichr library GO Biological Process GeneRIF Predicted zscore
Set type: genes predicted for the term from their co-expression with genes already linked to it

Genes (86):
ackr3b, ajuba, akt2, alcamb, amotl2a, arf1, boc, cdh2, cdon, cdx4, cers2b, col18a1a, crabp2a, crabp2b, creb3l2, cyp26b1, cyp2aa9, dld, dlx3b, dusp6, efnb2b, epha4a, ephb4b, etv4, ewsr1a,
fbn3, fgf3, fgfr1a, fgfr2, foxc1a, foxc1b, frem1b, fzd2, fzd7a, gas6, gli1, gli2a, gli2b, gpc4, greb1, hes1, hes3, hmcn2, hoxb1a, hoxc9a, id1, igf2bp1, inppl1a, ism1, jdp2b,
krt8, lama1, lamb1a, mdka, meis3, meox1, mmp15b, mmp2, myf5, net1, nkx2.7, nog1, notch3, pard6gb, pes1, plod1a, s1pr1, sae1, sec31a, selenon, serpinh1b, sfrp1a, sfrp5, smo, sox9a,
sp9, spry4, sulf1, tfap2a, tfap2c, vangl2, wls, wnt3a, wnt5b, yap1, ybx1

Gene list: face morphogenesis (GO:0060325)
